Gene list: PE(20:0/24:0)
Species: Homo sapiens
Database: Harmonizome dataset HMDB Metabolites of Enzymes
Link: http://www.hmdb.ca/metabolites/HMDB09244
Set type: metabolite
Association: protein-metabolite associations by manual literature curation
Measurement: association by literature curation

Genes (42):
- PEBP1 (phosphatidylethanolamine binding protein 1)
- PLA2G2E (phospholipase A2 group IIE)
- PLA2G6 (phospholipase A2 group VI)
- PLA2G4A (phospholipase A2 group IVA)
- ATP9A (ATPase phospholipid transporting 9A)
- ATP11C (ATPase phospholipid transporting 11C (ATP11C blood group))
- PLSCR3 (phospholipid scramblase 3)
- ATP10A (ATPase phospholipid transporting 10A (putative))
- PISD (phosphatidylserine decarboxylase)
- ABHD4 (abhydrolase domain containing 4, N-acyl phospholipase B)
- PLA2G10 (phospholipase A2 group X)
- CEPT1 (choline/ethanolamine phosphotransferase 1)
- ATP8A1 (ATPase phospholipid transporting 8A1)
- PLA2G12B (phospholipase A2 group XIIB)
- ATP11A (ATPase phospholipid transporting 11A)
- PLA2G1B (phospholipase A2 group IB)
- ATP8B1 (ATPase phospholipid transporting 8B1)
- ATP8A2 (ATPase phospholipid transporting 8A2)
- PEMT (phosphatidylethanolamine N-methyltransferase)
- PLSCR4 (phospholipid scramblase 4)
- ATP10B (ATPase phospholipid transporting 10B (putative))
- ATP8B2 (ATPase phospholipid transporting 8B2)
- PLA2G2F (phospholipase A2 group IIF)
- PLTP (phospholipid transfer protein)
- SELENOI (selenoprotein I)
- PLD1 (phospholipase D1)
- ATP11B (ATPase phospholipid transporting 11B (putative))
- PLD2 (phospholipase D2)
- PLA2G2D (phospholipase A2 group IID)
- PLSCR5 (phospholipid scramblase family member 5)
- ATP8B4 (ATPase phospholipid transporting 8B4 (putative))
- ATP10D (ATPase phospholipid transporting 10D (putative))
- PLSCR1 (phospholipid scramblase 1)
- PLA2G4B (phospholipase A2 group IVB)
- PLA2G3 (phospholipase A2 group III)
- ATP8B3 (ATPase phospholipid transporting 8B3)
- PLA2G5 (phospholipase A2 group V)
- PLSCR2 (phospholipid scramblase 2)
- PLD3 (phospholipase D family member 3)
- PEBP4 (phosphatidylethanolamine binding protein 4)
- NAPEPLD (N-acyl phosphatidylethanolamine phospholipase D)
- PLD4 (phospholipase D family member 4)
